simplex
Homo sapiens, Harmonizome dataset GeneRIF Biological Term Annotations

Set type: biological term
Association: gene-biological term associations from literature-supported statements describing functions of genes
Measurement: association by literature curation

Genes (176):
ACTG1 ADORA1 AFDN AKT1 ALYREF ANKH APCDD1 APOE APP APPBP2 ASF1A ATR ATRX BAG3 BID C21orf91 CAPN1 CASP3 CD80 CD86 CD8A CDC42 CDKN1A CDSN CFL1
CHMP3 CHRNE CLDN1 CLOCK CLU COX7B CR1 CREBZF CST3 CSTA CTCF CTSH CTSL CTSS CYTIP DAXX DNAJB1 DNM1 DNM2 DST EGR1 EIF2A EIF2AK2 EIF2AK3 EIF4B
EIF4E EIF4H ERBB2 EXPH5 FEN1 FLG GTF2H1 H2BC21 H4C14 HCFC1 HDAC4 HDAC5 HDAC9 HIPK2 HLA-DRB1 HS3ST6 HSPA8 IFI16 IFNB1 IFNG IFNL1 IFNL2 IGF2R IKBKG IL13
IL25 IL4 INSM1 IRF2 IRF3 IRF7 ITGA5 ITGAV ITGB3 ITGB6 ITGB8 KLF15 KLHL24 KRT14 KRT5 LCK LIFR LIPH LMNA LMNB1 LPAR6 LUM MAP2K1 MAP2K2 MARCO
MITF MON1B MSN MTHFR NECTIN1 NECTIN2 NET1 NFKB1 NFKBIA NLRP3 NPM1 NUCLEOLIN NXF1 PAX3 PDZD8 PICALM PIK3CA PIK3CG PILRA PKLR PLEC PML POLH PRKD1 PRKRA
PTGER2 PTGER4 RAB1A RAB1B RAB27A RAB43 RAC1 RCOR1 RELA REST SAMHD1 SAP30BP SELPLG SENP1 SLC25A12 SLPI SMAD3 SNAI2 SNRPE SOCS1 SP1 SP100 SPDEF SRSF3 SRSF7
SSH1 STAT1 STAT2 STAT4 TERT TGFB1 TGM5 TICAM1 TLR2 TLR3 TLR9 TMLHE TNF TNFRSF14 TNFRSF1A TNFSF14 TOR1A TP53 TRAF3 TSC22D3 UNC93B1 USP7 VIM XPO1 XRCC5
XRCC6
